Organism: Caenorhabditis elegans
Source: Gene Ontology annotations
Aspect: biological process
Evidence codes: IBA biological aspect of ancestor

Genes annotated directly (1):
- Y34B4A.4 (Rap guanine nucleotide exchange factor 1;Ras-GEF domain-containing protein): involved in, IBA

Further genes annotated to more specific terms (41):
unc-64, sqv-3, phip-1, ets-4, rab-3, unc-31, unc-5, cab-1, svh-11, mak-2, lin-18, egl-8, ida-1, faah-1, tns-1, mig-1, ddr-2, ima-3, svh-2, pmk-3, dlk-1, mkk-4, ddr-1, mom-5, kpc-1,
cebp-1, mlk-1, emb-9, aex-3, mnm-2, unc-6, shc-1, nid-1, Y47G6A.5, cwn-1, pat-3, tpa-1, egl-20, pxn-1, unc-104, mek-1

GO term: positive regulation of neuron projection development
Any process that increases the rate, frequency or extent of neuron projection development. Neuron projection development is the process whose specific outcome is the progression of a neuron projection over time, from its formation to the mature structure. A neuron projection is any process extending from a neural cell, such as axons or dendrites (collectively called neurites).
Identifier: GO:0010976
Parent terms: is a regulation of neuron projection development; is a positive regulation of cell projection organization
Regulates: positively regulates neuron projection development
Child terms with annotated genes: positive regulation of neuron projection regeneration (23); positive regulation of dendrite development (1); positive regulation of axon guidance (17)
